# BIOCARTA_CASPASE_PATHWAY

Organism: Mus musculus
Source: MSigDB 2026.2.Mm, BioCarta pathways

Caspase Cascade in Apoptosis. Apoptosis, programmed cell death, is triggered by a variety of stimuli, including cell surface receptors like FAS, mitochondrial response to stress, and cytotoxic T cells. Caspases are a class of cysteine proteases that includes several representatives involved in apoptosis. The caspases convey the apoptotic signal in a proteolytic cascade, with caspases cleaving and activating other caspases that then degrade other cellular targets that lead to cell death. The caspases at the upper end of the cascade include caspase-8 and caspase-9. Caspase-8 is the initial caspase involved in response to receptors with a death domain like FAS. The mitochondrial stress pathway begins with the release of cytochrome c from mitochondria, which then interacts with Apaf-1, causing self-cleavage and activation of caspase-9. Caspase-3, -6 and-7 are downstream caspases that are activated by the upstream proteases and act themselves to cleave cellular targets. Granzyme B and perforin proteins released by cytotoxic T cells induce apoptosis in target cells, forming transmembrane pores, and triggering apoptosis, perhaps through cleavage of caspases, although caspase-independent mechanisms of Granzyme B mediated apoptosis have been suggested.

Members (22):
Apaf1, Arhgdib, Birc2, Birc3, Casp1, Casp2, Casp3, Casp4, Casp6, Casp7, Casp8, Casp9, Cycs, Dffa, Dffb, Gzmb, Lmna, Lmnb1, Lmnb2, Parp1, Prf1, Xiap
